Organism: Saccharomyces cerevisiae S288C
Source: Gene Ontology annotations
Aspect: biological process
Evidence codes: IBA biological aspect of ancestor; IDA direct assay; IMP mutant phenotype

Genes annotated directly (5):
- DSS1 (exoribonuclease II): involved in, IMP PMID:12426313; IDA PMID:17658549; IMP PMID:9829834
- MAM33 (Mam33p): involved in, IBA
- SUV3 (ATP-dependent RNA helicase SUV3): involved in, IMP PMID:12426313; IDA PMID:17658549
- PET127 (Pet127p): involved in, IBA
- DIS3 (exosome catalytic subunit DIS3): involved in, IMP PMID:24143261

Complexes and other annotated entities (1):
- Mitochondrial degradosome complex: involved in, IDA PMID:17658549

Further genes annotated to more specific terms (1):
CBP1

GO term: mitochondrial RNA catabolic process
The chemical reactions and pathways resulting in the breakdown of RNA transcribed from the mitochondrial genome and occurring in the mitochondrion.
Identifier: GO:0000957
Parent terms: is a mitochondrial RNA metabolic process; is a RNA catabolic process
Child terms with annotated genes: mitochondrial mRNA catabolic process (1)
